Organism: Homo sapiens
Source: Rat Genome Database disease ontology annotations
Evidence codes: IAGP association of genotype and phenotype

Genes annotated directly (1):
- CTSC (cathepsin C): IAGP from ClinVar; IAGP from OMIM; IAGP from ClinVar PMID:10581027; 8 more

Disease: aggressive periodontitis 1
A periodontitis that has material basis in homozygous mutation in the CTSC gene on chromosome 11q14.
Identifier: DOID:0061237
Synonyms: juvenile periodontitis; PDON1; prepubertal periodontitis
Parent terms: is a aggressive periodontitis
